FOXP2 21765815 CHIPCHIP NEURO2A MOUSE
Mus musculus (genes given as human orthologs), ChEA3, literature ChIP-seq library

Content: genes bound by the factor in one published ChIP-seq study

Putative targets (830):
SLC41A1, OSBPL5, ABHD16A, CD2AP, MIP, CNR2, NID1, FOXN3, PPFIBP1, WDR18, L3MBTL2, CIZ1, PLCB3, LY6H, TDRD3, MED7, JPH4, SUV39H1, NPPA, PSMD6, SLC13A3, LRRC43, PPP1R7, SLC4A3, NFIA,
MEP1B, ALG2, ISG15, PKIG, SLC33A1, PAQR7, ARG1, CES3, TMED2, SCN7A, CDK9, EPHA6, MAST1, ELK3, PPTC7, UBE2J2, CENPH, CDC16, ZC3H11A, CREB3L2, SFRP5, CS, XCR1, CHIC1, TBX22,
DCUN1D5, SMC5, HTR1A, PGAM1, PTGFRN, PIP4P2, NGRN, NEDD1, STEAP1, CATSPERT, SH3YL1, SLTM, KLHDC2, GPC6, FNBP1L, NEMF, P2RY13, MAP7D1, RNF130, PRR3, ARL11, HNRNPC, COL3A1, TMEM184C, DDX59,
EDA2R, RHOD, TBX20, SLC7A14, PANX1, SIAH2, AKAP10, CTR9, UBL7, ADH7, FAHD1, EBF2, NSG1, DTNA, AHSG, SLC25A36, HOXD10, LIPK, BPIFB2, PPP1R10, TERT, EDNRB, OXGR1, PSTK, CDH12,
CMKLR2, ISL1, PDC, PLAC1, BLMH, PLPP3, MOAP1, VIP, PDCD10, THAP12, DICER1, CACNA1A, ROBO4, GATB, CALU, EIF3A, RAB17, OPA3, GPR21, ROBO2, ALCAM, GSK3B, CDYL2, GRAMD1A, BOC,
RRAS2, ATP1B1, TAF6, KCTD4, ZNF148, GMIP, TLK1, CWF19L2, NPTN, COL24A1, DLAT, DNM1, PRDM8, PROP1, SPAG9, MED6, TRAM1L1, GAD1, SMPDL3B, GPR176, LRBA, LMNB1, ARRDC2, BTG4, CBLN2,
ABI3, UNC50, BEST2, ACVR2A, MATR3, DMBT1, COX8BP, PLXNA2, HOXD1, SUMF1, EIF1, ABCA6, GOT1L1, GTF3C3, AP3B1, ZSWIM2, PON2, RPA2, RPS6KA3, ELMOD1, PIK3R1, LGALS3, SOX5, JAK1, CREG2,
PACS1, MPZL2, PMP2, SYCN, TRIM69, LRRN1, MYNN, TBC1D23, VPS11, ASS1, SERTAD4, FXYD7, GEM, APTX, CCK, C1QTNF2, NEDD8, PAQR5, MRPL11, H3C10, PUS3, PSME4, ST3GAL6, PDHX, ZFP36L1,
PLAG1, SLC2A3, TWF1, PLK2, HTR1B, CSGALNACT2, DACH1, ARPP19, IRAG2, SLC12A2, ECHDC1, DCLK3, ADCY1, CSTF3, TAF15, BIRC5, SLC14A1, PRKAA1, MRPL38, XIRP2, PAX5, HMGN3, EYA1, STAM, RTBDN,
CARM1, RPL31, CRABP1, QTRT2, PLA2G4A, CACNB3, C1QTNF7, FFAR3, CNNM4, CHRNA1, RPL27, MBTD1, GLA, CUX1, TECTB, ZRANB1, RBBP6, IRX3, PCDHB11, TAAR5, DMRTA1, ACYP2, RNASET2, FBXL12, MKS1,
KCNV2, LPL, WASF1, GGA1, COL23A1, ORC4, CSDE1, RASGRF1, SLC38A12, CTNND1, SPECC1, FMO2, LANCL2, HOXA2, HINT1, HAVCR2, GLRA2, MTMR2, ANAPC10, IMPG1, CREB3L3, TNKS, NUTM1, PSMD12, TM2D1,
NUP210, NMI, ZFP36, NALCN, EPSTI1, PDXP, NHERF4, TRAF3IP3, HECTD2, TENM1, NFAT5, CST11, NACA, EEF1B2, TRIM28, RBFOX1, ATP1A3, NRN1, DDB1, DUSP16, MAGEE1, PHEX, IL22RA2, NTN4, PTDSS2,
MBD3L1, EDNRA, BATF2, PPP1R1B, HAS1, KIF20A, SLC16A13, DNAAF11, TPK1, TMEM65, KLF6, AARD, GGN, SRBD1, CCRL2, MFN2, FECH, MAPKAPK2, CHRAC1, VGLL1, CBX1, BCL2L11, CES2, GDAP1L1, GCSH,
KLHL15, SGO2, MTPN, GUCY2C, MYL4, TSPAN13, CITED2, TDP1, UMPS, TRIAP1, PCDHA2, SLC5A12, CTRL, NR2F1, SLC24A1, SEMA3A, CYFIP1, TCF4, GJB6, NPFFR2, GPBP1, RRH, INVS, THRSP, MAPK9,
MMAA, RPGR, TECTA, RPSA, NTNG1, NIN, ISLR2, CACNA1F, TCEAL9, CLK2, RAB9B, H2AC4, LAPTM4A, ETV5, GNGT1, VPS54, PCDH20, CIT, SMURF1, ESR1, KDM6A, PIGC, PAQR3, CUL1, SF1,
HIF1AN, SCML2, TPBG, FGF1, MARVELD1, KBTBD2, CCDC91, CCN1, NEGR1, EDIL3, CNIH4, PNMA3, OTOP3, MANSC1, INHBA, SDCCAG8, CSTF2T, FBXO39, SLC10A2, DLGAP5, NAP1L5, DMGDH, MAGOH, ZFAND5, GARNL3,
MYOM2, GPR85, OSBPL11, MAP2K2, IL3, SIAE, CACNA2D1, DTNB, ETV1, SV2A, SPATA17, GNAL, COX7C, RIDA, PIM1, CDK2AP2, HSD17B3, SMARCA1, CGA, P4HA1, IL12B, GPR65, FBXL4, TSN, RTL4,
RNF144B, CCDC69, GKN1, MAPK3, POU2F1, SEMA4F, SEMA6D, THBS2, DGAT2, MSRB3, PPP1R14B, LRRTM2, ANKMY2, RFC4, TDRD1, RLN1, PIK3R2, NDUFA8, PURG, WFDC12, PRSS2, CHMP1A, SNRPA, ACSM2A, BUB1B,
RHPN2, PKDREJ, SCN2B, BAZ2B, CYTH3, MOB3B, CDK19, RGS4, IGF2BP3, NTRK2, GDPD1, ANGPTL7, SRL, MAML3, CASQ2, CATSPER3, LEP, BTLA, SSB, CD53, CCDC22, CLCC1, DDIT4L, TLR9, EXOSC9,
PWP2, NPY6RP, DEPDC1, YWHAH, CIAPIN1, FUT8, RAB30, BAX, IGSF9, TRIB2, MYH2, CASK, SHISA5, MAPK4, KCNN1, CD200R1, SNAI3, GPR50, LPP, PROKR2, SLC39A10, STX7, SPATA1, RHOT2, NAMPT,
TNNC1, RBM7, HJV, INA, H2BC21, COPS7A, POLR1D, SOX17, PCDHB16, CALM2, BMP7, LAMTOR3, CLCN1, RNF17, CTSE, DRC5, AKR1D1, MTERF1, NDUFB8, NDUFA2, FXYD2, KEL, PPIL4, EBP, GNAI1,
GRM3, ADGRF3, LNPEP, U2AF2, PRIMA1, DOCK8, NRP2, MESP2, PKLR, SCFD1, USF1, JPH3, NEK3, LMOD2, MTHFD1, ASB2, ELOVL6, PGC, TNPO1, SYTL2, ACYP1, NAP1L2, SIRT5, PMCH, RAB28,
SLCO2A1, COL25A1, TMEM38B, CRYGA, CLASP2, HABP2, ARHGAP25, DOLPP1, RIGI, SERPINC1, ARX, DAG1, PRPF6, UFM1, ACP3, SARDH, NCAM1, GCC2, NUAK1, MCPH1, UBA6, TMEM126B, FLT1, HDAC3, BLOC1S6,
NAP1L4, RPA3, PSEN1, SH3GL1, NAALAD2, SSU72, SCN3B, SLC4A1AP, ARHGAP23, XRN2, LEPROTL1, TSPAN10, CBX6, RSPH1, TM2D3, DNMBP, NEUROD6, PTTG1IP, PTCH1, GPR22, FOXC1, PSMA3, REV3L, PDHA1, FCHSD2,
MED26, SLC12A9, ARHGAP28, KCNU1, TRIM31, PNRC2, SPESP1, CCNL2, CLDN14, MS4A1, PTTG1, SRY, REPS2, FOXN2, RPGRIP1, YWHAE, HDAC8, HYI, ANKRD23, CNKSR2, KCTD13, OSBPL6, VN1R1, GUCY1A1, PIGP,
LDB2, GPATCH2, TBC1D19, ENPP2, NAA30, MEST, HPCAL1, ARID5B, MPP1, BET1, KCTD8, RPE, ACTRT3, REL, WBP1, DNAJC18, POLR1H, GALC, GPHN, ULK1, VIL1, EIF2D, RPL21, SUV39H2, ELAVL4,
SDK1, UGT1A1, CELSR3, RASGRP3, MORC1, MARS1, NFIL3, CHRNB4, BARD1, SERPINA12, H4C8, PIGA, GATA3, ETV2, NOTCH2, CCR4, OLFM4, PITX2, SFXN4, PRKAB1, AAK1, PTPRJ, RHOJ, VPS26B, PASK,
TAF13, PDE5A, OVGP1, OVOL2, CLIC4, EEF2K, MAPK8, TRAPPC3, GABRA4, GNE, ARMC1, MPZ, SLC17A1, SYTL5, UBE2F, ASH2L, FBXL13, BRD4, DPH6, LIPC, GPM6A, EZH2, POU3F2, MALT1, HSFY2,
IFNA14, TAC1, ALKBH5, SCGN, CHAF1A, CTRB1, SARAF, HYOU1, NOC4L, FAM117B, NFE2L3, ELAC1, ATP5F1A, SRSF10, PLA2G10, TCFL5, PITPNC1, KCNMB4, DDHD1, KCNIP4, PDIA4, RNF25, LSG1, BORCS5, ZNRF2,
MRPS10, EFNB2, KRTAP6-1, GTF3C4, LRP6, DUSP6, FAR2, CLK1, ADAM1A, RDH5, NOP10, BAG1, PPY, LARGE1, CENATAC, CLCA3P, PTP4A1, MPC2, DLGAP1, VPS37B, PRRC2A, SLC45A1, DPPA4, ATP6V1D, CNGB3,
CYCS, INHBB, PGAM5, GMPS, CSMD1, TRARG1, LSM11, TBC1D15, TCF12, KIF27, NR1I2, ZFP90, FFAR1, ENTPD7, ACIN1, CLEC2D, MAT2B, AUP1, SNX18, MOXD1, ARG2, RAPGEF4, DCPS, INTS8, PCLO,
TNFRSF11B, TANK, KLK9, PI16, GABRQ, SMN1, CHMP2B, UBB, SYNRG, PRCP, MAPK8IP3, RPL7L1, ATG7, HESX1, SCAF11, DDX52, TWIST1, SELP, CBLN1, CUL4A, SNU13, DHRS9, PAK3, ASAP1, CAPRIN1,
EIPR1, NFKBIE, PAIP2, USPL1, BRS3, AMPD3, TKT, NPR1, PANK1, PCDHGC3, SMARCD3, PITPNM2, HRG, GDPD3, PHKG2, SLC39A12, RNF24, NPLOC4, RABGAP1, MAFK, TMPRSS13, CDK8, GABRG1, LDHB, RPL10,
SRI, SPSB3, VPS26A, ZBTB5, MTUS1
